Organism: Homo sapiens
Source: Human Protein Atlas (part 4 of 4)

Genes, continued:
- SELENOK: (group enriched, 341279.9 Intensity)
- SEMA6D: (group enriched, 114109.7 Intensity)
- SEMA7A (semaphorin 7A (JohnMiltonHagen blood group)): (group enriched, 1206634.4 Intensity)
- SENP2: (group enriched, 384450.0 Intensity)
- SENP3: (cell type enhanced, 11911195.1 Intensity)
- SENP5: (group enriched, 1000860.3 Intensity)
- SEPTIN3: (group enriched, 40125097.0 Intensity)
- SEPTIN5: (group enriched, 27953975.4 Intensity)
- SERGEF: (group enriched, 130848.5 Intensity)
- SERINC1: (cell type enhanced, 598582.5 Intensity)
- SERPINI1: (cell type enhanced, 23134114.7 Intensity)
- SESN3: (cell type enhanced, 347376.9 Intensity)
- SESTD1: (group enriched, 4123438.9 Intensity)
- SEZ6: (cell type enriched, 64004.2 Intensity)
- SEZ6L: (group enriched, 8255593.3 Intensity)
- SEZ6L2: (cell type enhanced, 12077624.1 Intensity)
- SFMBT1: (group enriched, 498100.0 Intensity)
- SGSM1: (group enriched, 2139504.3 Intensity)
- SGTB: (group enriched, 11053450.5 Intensity)
- SH2D5: (group enriched, 1105991.8 Intensity)
- SH3BP5: (group enriched, 539193.6 Intensity)
- SH3GL2: (group enriched, 58440304.0 Intensity)
- SH3GL3: (group enriched, 10066427.6 Intensity)
- SH3RF1: (cell type enhanced, 469840.0 Intensity)
- SHANK1: (group enriched, 6038564.9 Intensity)
- SHC2 (SHC adaptor protein 2): (cell type enhanced, 35018791.5 Intensity)
- SHC3: (group enriched, 1293831.0 Intensity)
- SHFL: (cell type enhanced, 6270098.4 Intensity)
- SHISA7: (group enriched, 477688.0 Intensity)
- SHROOM4: (cell type enhanced, 6978380.9 Intensity)
- SIN3B: (group enriched, 4303360.8 Intensity)
- SIRPA: (group enriched, 39617047.9 Intensity)
- SIRT6: (cell type enhanced, 312106.3 Intensity)
- SLC12A5 (solute carrier family 12 member 5): (group enriched, 15677519.7 Intensity)
- SLC1A1: (group enriched, 2609564.9 Intensity)
- SLC1A2: (group enriched, 85713867.7 Intensity)
- SLC1A3: (group enriched, 60692904.3 Intensity)
- SLC1A6: (group enriched, 1207350.4 Intensity)
- SLC22A15: (cell type enriched, 2067902.1 Intensity)
- SLC22A17: (group enriched, 1596296.2 Intensity)
- SLC22A23: (group enriched, 847982.3 Intensity)
- SLC23A2: (cell type enhanced, 351241.1 Intensity)
- SLC24A2: (group enriched, 1653288.1 Intensity)
- SLC25A14 (solute carrier family 25 member 14): (group enriched, 2300065.3 Intensity)
- SLC25A22: (group enriched, 13314071.7 Intensity)
- SLC25A23: (cell type enhanced, 3757489.0 Intensity)
- SLC25A25: (cell type enhanced, 3938477.4 Intensity)
- SLC25A27: (group enriched, 4161076.2 Intensity)
- SLC25A28: (group enriched, 161264.1 Intensity)
- SLC25A36: (cell type enhanced, 1599828.8 Intensity)
- SLC26A11: (group enriched, 16488.5 Intensity)
- SLC2A13: (cell type enhanced, 1504365.0 Intensity)
- SLC2A6: (group enriched, 2692691.8 Intensity)
- SLC2A8: (cell type enriched, 14203.5 Intensity)
- SLC30A3: (group enriched, 13549205.5 Intensity)
- SLC32A1: (group enriched, 5108672.0 Intensity)
- SLC35A2: (cell type enhanced, 364287.4 Intensity)
- SLC35A5: (cell type enriched, 11334.4 Intensity)
- SLC35E1: (cell type enhanced, 2526139.0 Intensity)
- SLC35E2B: (cell type enhanced, 733745.9 Intensity)
- SLC35F1 (solute carrier family 35 member F1): (cell type enhanced, 146219.8 Intensity)
- SLC35F6: (group enriched, 433971.7 Intensity)
- SLC36A1: (group enriched, 410406.0 Intensity)
- SLC36A4 (solute carrier family 36 member 4): (group enriched, 17024.3 Intensity)
- SLC38A1: (cell type enhanced, 1831407.9 Intensity)
- SLC38A7: (group enriched, 1090647.3 Intensity)
- SLC39A10: (group enriched, 1769646.0 Intensity)
- SLC41A3: (cell type enhanced, 4711215.1 Intensity)
- SLC45A1 (solute carrier family 45 member 1): (group enriched, 738840.9 Intensity)
- SLC46A3: (group enriched, 767259.6 Intensity)
- SLC48A1: (group enriched, 212231.6 Intensity)
- SLC4A10: (group enriched, 29600898.0 Intensity)
- SLC4A8: (group enriched, 844359.0 Intensity)
- SLC60A1: (group enriched, 2723223.9 Intensity)
- SLC61A1: (group enriched, 106057.9 Intensity)
- SLC6A11: (group enriched, 1162069.8 Intensity)
- SLC6A15: (cell type enriched, 2964464.8 Intensity)
- SLC6A17: (group enriched, 18006074.6 Intensity)
- SLC7A5 (solute carrier family 7 member 5): (group enriched, 6310997.3 Intensity)
- SLC8A2: (group enriched, 35934072.0 Intensity)
- SLC9A6: (group enriched, 3422808.5 Intensity)
- SLC9A7: (group enriched, 49934.4 Intensity)
- SLC9B2: (cell type enhanced, 18895.0 Intensity)
- SLCO4C1: (cell type enriched, 4622230.7 Intensity)
- SLF2: (cell type enriched, 160126.6 Intensity)
- SLIT1: (group enriched, 3692964.8 Intensity)
- SLIT3: (group enriched, 2557354.1 Intensity)
- SLITRK1: (group enriched, 3123908.6 Intensity)
- SLITRK2 (SLIT and NTRK like family member 2): (group enriched, 95557.5 Intensity)
- SLITRK3 (SLIT and NTRK like family member 3): (group enriched, 49189.6 Intensity)
- SLITRK5: (group enriched, 424789.1 Intensity)
- SLX4: (cell type enriched, 2718767.1 Intensity)
- SMARCA4: (cell type enhanced, 10203987.3 Intensity)
- SMARCAD1: (cell type enhanced, 859250.7 Intensity)
- SMARCAL1: (cell type enhanced, 1455146.7 Intensity)
- SMARCD1: (cell type enhanced, 4785037.3 Intensity)
- SMARCD3: (group enriched, 11822341.3 Intensity)
- SMIM12: (cell type enhanced, 569012.6 Intensity)
- SMIM13: (group enriched, 3505338.7 Intensity)
- SMIM29: (cell type enriched, 101062.1 Intensity)
- SMIM43: (group enriched, 3334.8 Intensity)
- SMOC1: (group enriched, 322312.7 Intensity)
- SMPD1: (group enriched, 4599259.0 Intensity)
- SMPD4: (cell type enhanced, 21901635.8 Intensity)
- SMYD3 (SET and MYND domain containing 3): (cell type enhanced, 2309268.6 Intensity)
- SNAP25: (group enriched, 53515995.0 Intensity)
- SNAP91: (group enriched, 128761736.7 Intensity)
- SNAPC2: (cell type enriched, 11614.4 Intensity)
- SNAPC3: (cell type enriched, 244556.9 Intensity)
- SNAPC4: (cell type enhanced, 238267.4 Intensity)
- SNCA: (group enriched, 105365966.3 Intensity)
- SNCB: (group enriched, 65296259.0 Intensity)
- SNCG: (group enriched, 53256548.2 Intensity)
- SNPH: (group enriched, 3967617.3 Intensity)
- SNRK: (group enriched, 220982.1 Intensity)
- SNRNP27: (cell type enhanced, 2944938.8 Intensity)
- SNRNP35: (cell type enhanced, 180165.2 Intensity)
- SNRNP48: (group enriched, 449981.9 Intensity)
- SNRPB: (cell type enriched, 121872384.1 Intensity)
- SNRPN: (cell type enriched, 563414.4 Intensity)
- SNX14: (cell type enhanced, 1753131.8 Intensity)
- SNX16: (group enriched, 8602.2 Intensity)
- SNX19: (cell type enhanced, 339807.9 Intensity)
- SNX32: (group enriched, 5426952.1 Intensity)
- SOBP: (cell type enriched, 411945.2 Intensity)
- SON: (cell type enhanced, 56600603.4 Intensity)
- SORCS1: (group enriched, 1395988.7 Intensity)
- SORCS3: (group enriched, 594090.6 Intensity)
- SORT1: (cell type enhanced, 15793282.1 Intensity)
- SOWAHA: (group enriched, 272062.8 Intensity)
- SOX5: (cell type enriched, 2220369.5 Intensity)
- SPARCL1: (group enriched, 15860783.8 Intensity)
- SPATA2: (group enriched, 2781705.1 Intensity)
- SPATA2L: (group enriched, 1518333.4 Intensity)
- SPATA31F3: (cell type enriched, 415277.7 Intensity)
- SPATS2 (spermatogenesis associated serine rich 2): (cell type enhanced, 547768.2 Intensity)
- SPEN: (cell type enhanced, 4775190.3 Intensity)
- SPHKAP: (group enriched, 7449064.6 Intensity)
- SPIDR: (cell type enriched, 10442.7 Intensity)
- SPIN1: (cell type enhanced, 3378283.4 Intensity)
- SPINDOC: (cell type enhanced, 1513629.4 Intensity)
- SPIRE2: (cell type enriched, 460240.3 Intensity)
- SPOCK1: (group enriched, 199938.0 Intensity)
- SPOCK2: (cell type enhanced, 2377808.4 Intensity)
- SPOP: (cell type enriched, 78361.3 Intensity)
- SREBF2: (cell type enhanced, 3584066.9 Intensity)
- SRFBP1: (cell type enhanced, 1042549.2 Intensity)
- SRGAP3: (group enriched, 18859862.3 Intensity)
- SRPK2: (cell type enhanced, 29635598.5 Intensity)
- SRRM2: (cell type enhanced, 100877899.0 Intensity)
- SRRM4: (cell type enriched, 806081.2 Intensity)
- SRSF12: (cell type enriched, 434377.4 Intensity)
- SRSF4: (cell type enhanced, 6987539.4 Intensity)
- SRSF7: (cell type enhanced, 163071693.5 Intensity)
- SS18L1: (cell type enriched, 1753165.3 Intensity)
- SSBP2: (cell type enhanced, 1977444.6 Intensity)
- SSBP3: (group enriched, 360025.7 Intensity)
- SSBP4: (group enriched, 298033.8 Intensity)
- SSTR2: (group enriched, 98376.1 Intensity)
- SSX2IP: (cell type enhanced, 170409.0 Intensity)
- ST3GAL2: (cell type enriched, 13410.4 Intensity)
- ST3GAL3: (group enriched, 1251024.0 Intensity)
- ST3GAL4: (group enriched, 609657.0 Intensity)
- ST3GAL6 (ST3 beta-galactoside alpha-2,3-sialyltransferase 6): (group enriched, 1556343.1 Intensity)
- ST7: (group enriched, 281102.3 Intensity)
- ST8SIA3: (cell type enriched, 8127346.6 Intensity)
- ST8SIA5: (cell type enriched, 165368.4 Intensity)
- STAC2: (group enriched, 491036.9 Intensity)
- STARD3 (StAR related lipid transfer domain containing 3): (group enriched, 1957608.3 Intensity)
- STARD3NL: (cell type enhanced, 4651632.8 Intensity)
- STAU2: (cell type enriched, 10811289.6 Intensity)
- STIMATE: (cell type enriched, 679585.5 Intensity)
- STK11IP: (cell type enhanced, 14431639.3 Intensity)
- STK32C (serine/threonine kinase 32C): (group enriched, 4367010.0 Intensity)
- STMN1: (group enriched, 211312662.7 Intensity)
- STMN2: (group enriched, 27694771.4 Intensity)
- STMN3: (group enriched, 3095289.2 Intensity)
- STOML1: (group enriched, 513360.4 Intensity)
- STRBP: (cell type enhanced, 34183693.4 Intensity)
- STUM: (group enriched, 9812451.0 Intensity)
- STX16: (cell type enhanced, 2880216.2 Intensity)
- STX6: (cell type enhanced, 5255234.8 Intensity)
- STXBP1: (group enriched, 521489924.3 Intensity)
- STXBP5: (group enriched, 25338005.0 Intensity)
- STXBP5L: (cell type enhanced, 3588155.5 Intensity)
- SUGP2: (cell type enriched, 210571946.8 Intensity)
- SULT4A1: (group enriched, 4759600.1 Intensity)
- SULT6B1: (cell type enriched, 12807.2 Intensity)
- SUMO1: (cell type enhanced, 1683989.1 Intensity)
- SUPT3H: (group enriched, 35444.6 Intensity)
- SUPT7L: (cell type enhanced, 1019081.2 Intensity)
- SV2A: (group enriched, 33349089.2 Intensity)
- SV2C: (group enriched, 89922.3 Intensity)
- SYBU: (cell type enhanced, 1816465.6 Intensity)
- SYN1: (group enriched, 310628094.8 Intensity)
- SYNCRIP: (cell type enhanced, 166183176.2 Intensity)
- SYNDIG1: (group enriched, 621576.2 Intensity)
- SYNGAP1: (group enriched, 46210022.9 Intensity)
- SYNGR1: (group enriched, 55834824.5 Intensity)
- SYNGR3: (group enriched, 40753383.9 Intensity)
- SYNJ1: (group enriched, 153599842.3 Intensity)
- SYNPR: (group enriched, 464151.9 Intensity)
- SYS1: (cell type enhanced, 933550.3 Intensity)
- SYT1: (group enriched, 114180959.6 Intensity)
- SYT11: (group enriched, 2392487.5 Intensity)
- SYT12: (group enriched, 7060237.0 Intensity)
- SYT14: (cell type enriched, 15643.0 Intensity)
- SYT16: (cell type enriched, 87246.6 Intensity)
- SYT2: (group enriched, 986066.5 Intensity)
- SYT4: (group enriched, 1287200.6 Intensity)
- SYT5: (group enriched, 5315852.7 Intensity)
- SYTL2: (cell type enhanced, 2122356.2 Intensity)
- TAB3: (group enriched, 353991.0 Intensity)
- TAC1: (cell type enriched, 516611.7 Intensity)
- TADA1 (transcriptional adaptor 1): (cell type enhanced, 371239.5 Intensity)
- TADA2B: (cell type enhanced, 531885.3 Intensity)
- TAF10: (cell type enhanced, 2488495.4 Intensity)
- TAF5L: (cell type enhanced, 623784.1 Intensity)
- TAF8: (group enriched, 921463.5 Intensity)
- TAF9: (cell type enhanced, 1020876.0 Intensity)
- TAGLN3: (group enriched, 78334111.3 Intensity)
- TAOK1: (cell type enhanced, 10461654.3 Intensity)
- TARS3: (cell type enhanced, 14955801.0 Intensity)
- TBC1D10B: (cell type enhanced, 4988964.9 Intensity)
- TBL3: (cell type enhanced, 12276343.2 Intensity)
- TBPL1: (cell type enhanced, 2533583.3 Intensity)
- TBR1: (cell type enriched, 12771457.8 Intensity)
- TBX21: (cell type enriched, 2063074.4 Intensity)
- TCEA2: (cell type enriched, 3519248.5 Intensity)
- TCEAL1: (group enriched, 39844.7 Intensity)
- TCEAL2: (group enriched, 160364.7 Intensity)
- TCEAL4: (cell type enhanced, 1253113.2 Intensity)
- TCEAL5: (cell type enriched, 16626.9 Intensity)
- TCEAL6: (cell type enhanced, 2035227.9 Intensity)
- TCEAL7: (group enriched, 321232.9 Intensity)
- TCERG1L (transcription elongation regulator 1 like): (cell type enriched, 220116.5 Intensity)
- TCF20: (cell type enhanced, 4025843.4 Intensity)
- TCF25: (cell type enhanced, 5995751.1 Intensity)
- TCF4: (cell type enhanced, 307430.0 Intensity)
- TCP11L1: (group enriched, 10219589.0 Intensity)
- TDP1: (cell type enhanced, 1271392.4 Intensity)
- TECPR2: (cell type enhanced, 22009378.1 Intensity)
- TEF: (group enriched, 133022.8 Intensity)
- TENM2: (group enriched, 445221.9 Intensity)
- TENM3: (group enriched, 1926447.0 Intensity)
- TENT4B: (group enriched, 2306241.2 Intensity)
- TERF2IP: (cell type enhanced, 39160491.3 Intensity)
- TESPA1: (cell type enhanced, 844791.0 Intensity)
- TEX10: (group enriched, 25588391.6 Intensity)
- TFE3: (group enriched, 221978.6 Intensity)
- TGOLN2: (cell type enhanced, 12675623.1 Intensity)
- THAP4: (cell type enriched, 1472563.1 Intensity)
- THOC1: (cell type enhanced, 3437652.8 Intensity)
- THRA: (cell type enriched, 955310.0 Intensity)
- THRAP3 (thyroid hormone receptor associated protein 3): (cell type enhanced, 123584071.4 Intensity)
- THRB: (cell type enriched, 267065.3 Intensity)
- TIAL1: (cell type enhanced, 26669461.1 Intensity)
- TIAM1 (TIAM Rac1 associated GEF 1): (cell type enhanced, 4469121.7 Intensity)
- TIAM2: (group enriched, 11632438.0 Intensity)
- TIMM23B: (cell type enriched, 67086.8 Intensity)
- TIPE1: (cell type enhanced, 2334383.6 Intensity)
- TIPE3: (cell type enriched, 33534.3 Intensity)
- TLCD3B: (group enriched, 52644.8 Intensity)
- TLE1: (cell type enhanced, 1102057.9 Intensity)
- TLK1: (cell type enhanced, 616919.4 Intensity)
- TMCC2: (group enriched, 511427.5 Intensity)
- TMED7: (group enriched, 44934704.0 Intensity)
- TMEM121B: (group enriched, 469497.2 Intensity)
- TMEM126B: (cell type enhanced, 818550.9 Intensity)
- TMEM130: (cell type enriched, 708174.8 Intensity)
- TMEM132A: (group enriched, 2061326.1 Intensity)
- TMEM132D: (group enriched, 172646.0 Intensity)
- TMEM151A: (group enriched, 381157.0 Intensity)
- TMEM151B: (group enriched, 161099.9 Intensity)
- TMEM169: (group enriched, 93452.6 Intensity)
- TMEM17: (group enriched, 323744.0 Intensity)
- TMEM178B: (group enriched, 462470.9 Intensity)
- TMEM184B (transmembrane protein 184B): (cell type enriched, 71998.7 Intensity)
- TMEM192: (cell type enhanced, 7469436.5 Intensity)
- TMEM209: (cell type enhanced, 1603472.6 Intensity)
- TMEM229A (transmembrane protein 229A): (group enriched, 16469.7 Intensity)
- TMEM240: (group enriched, 124202.1 Intensity)
- TMEM25: (group enriched, 205513.3 Intensity)
- TMEM35A: (cell type enriched, 5830668.9 Intensity)
- TMEM39B: (cell type enriched, 40072.4 Intensity)
- TMEM59L: (cell type enriched, 1227121.4 Intensity)
- TMEM9B: (group enriched, 1124803.2 Intensity)
- TMOD2: (group enriched, 26824261.4 Intensity)
- TMTC1: (cell type enriched, 1135028.3 Intensity)
- TMTC3: (cell type enhanced, 8065938.5 Intensity)
- TMTC4: (group enriched, 235485.6 Intensity)
- TMX4: (group enriched, 94010685.3 Intensity)
- TNPO2 (transportin 2): (cell type enriched, 53354397.3 Intensity)
- TNRC6A: (group enriched, 131923.8 Intensity)
- TOPBP1: (cell type enhanced, 358750.4 Intensity)
- TOPORS (TOP1 binding arginine/serine rich protein, E3 ubiquitin ligase): (cell type enriched, 20526.0 Intensity)
- TOX2: (cell type enriched, 49421.5 Intensity)
- TOX3: (cell type enriched, 331236.4 Intensity)
- TOX4: (group enriched, 804813.8 Intensity)
- TP53BP1: (group enriched, 125874946.3 Intensity)
- TPBGL: (group enriched, 11013.2 Intensity)
- TPGS1 (tubulin polyglutamylase complex subunit 1): (group enriched, 1336035.9 Intensity)
- TPPP: (group enriched, 102324576.3 Intensity)
- TRA2A (transformer 2 alpha homolog): (cell type enhanced, 13498697.5 Intensity)
- TRA2B: (cell type enhanced, 24212696.9 Intensity)
- TRHDE: (group enriched, 349073.1 Intensity)
- TRIM11: (group enriched, 753430.7 Intensity)
- TRIM2: (cell type enhanced, 67746863.6 Intensity)
- TRIM23: (cell type enriched, 37311.1 Intensity)
- TRIM27: (cell type enhanced, 2732005.4 Intensity)
- TRIM3: (group enriched, 19139591.6 Intensity)
- TRIM36: (group enriched, 8443652.3 Intensity)
- TRIM37: (cell type enriched, 15357.2 Intensity)
- TRIM39 (tripartite motif containing 39): (cell type enriched, 20685.8 Intensity)
- TRIM44 (TRIM family member 44): (cell type enhanced, 45562.1 Intensity)
- TRIM46: (group enriched, 9503059.4 Intensity)
- TRIM62: (group enriched, 7003.9 Intensity)
- TRIM8: (group enriched, 564588.1 Intensity)
- TRIM9: (group enriched, 2599859.3 Intensity)
- TRIO: (group enriched, 14726080.0 Intensity)
- TRMT2A: (cell type enhanced, 13057459.0 Intensity)
- TRNAU1AP: (cell type enriched, 503887.4 Intensity)
- TRNP1: (cell type enriched, 184581.8 Intensity)
- TRPM2: (cell type enhanced, 197549.3 Intensity)
- TRPM3: (group enriched, 77361.8 Intensity)
- TRRAP: (cell type enhanced, 28305818.6 Intensity)
- TRUB1: (cell type enhanced, 13527931.5 Intensity)
- TSC22D2: (cell type enhanced, 360775.2 Intensity)
- TSHZ2: (group enriched, 40625.4 Intensity)
- TSHZ3: (cell type enriched, 184437.8 Intensity)
- TSPAN3: (group enriched, 6140416.3 Intensity)
- TSPAN31: (cell type enriched, 3734.4 Intensity)
- TSPOAP1 (TSPO associated protein 1): (cell type enriched, 71983.9 Intensity)
- TSPYL1: (group enriched, 4772999.5 Intensity)
- TSPYL2: (cell type enriched, 2712314.8 Intensity)
- TSPYL4: (cell type enhanced, 1124597.1 Intensity)
- TSR3 (TSR3 ribosome maturation factor): (cell type enriched, 73188.1 Intensity)
- TTBK1: (group enriched, 601368.4 Intensity)
- TTBK2: (group enriched, 954407.1 Intensity)
- TTC17: (cell type enhanced, 987399.6 Intensity)
- TTC3: (cell type enhanced, 140159.7 Intensity)
- TTC9B: (group enriched, 9654796.4 Intensity)
- TTF1: (cell type enriched, 628244.9 Intensity)
- TTL: (cell type enhanced, 314915.6 Intensity)
- TTLL7: (group enriched, 2287887.6 Intensity)
- TTYH1: (group enriched, 7191065.5 Intensity)
- TUB: (cell type enriched, 2692440.1 Intensity)
- TUBA1B (tubulin alpha 1b): (group enriched, 688888220.3 Intensity)
- TUBA3E: (cell type enriched, 1324297.0 Intensity)
- TUBA4A: (group enriched, 2335094440.9 Intensity)
- TUBA8: (cell type enhanced, 59256486.8 Intensity)
- TUBB2A (tubulin beta 2A class IIa): (cell type enhanced, 908061423.0 Intensity)
- TUBB2B: (group enriched, 15807513.9 Intensity)
- TUBB3: (group enriched, 482636461.2 Intensity)
- TUBB4A: (group enriched, 971003740.0 Intensity)
- TUBG2: (cell type enhanced, 1387141.9 Intensity)
- TUBGCP5: (cell type enhanced, 307195.7 Intensity)
- TUSC2: (cell type enhanced, 990893.0 Intensity)
- TUSC3: (group enriched, 12929937.9 Intensity)
- TXNDC15: (cell type enhanced, 573080.9 Intensity)
- TXNDC16: (cell type enhanced, 756469.6 Intensity)
- TYRO3: (group enriched, 6586953.7 Intensity)
- U2SURP: (cell type enhanced, 37417603.4 Intensity)
- UBAP1: (cell type enhanced, 1889122.4 Intensity)
- UBAP2L: (cell type enhanced, 25003173.4 Intensity)
- UBE2D3: (cell type enhanced, 24584997.7 Intensity)
- UBE2E2: (group enriched, 32805.7 Intensity)
- UBL7: (cell type enhanced, 3260431.1 Intensity)
- UBQLN2: (cell type enhanced, 15597579.7 Intensity)
- UBQLN4: (group enriched, 4645614.4 Intensity)
- UBR5: (cell type enhanced, 38567010.4 Intensity)
- UBXN8: (cell type enhanced, 71158.2 Intensity)
- UHMK1: (cell type enriched, 202895.9 Intensity)
- ULK1: (cell type enhanced, 1339750.9 Intensity)
- UNC13A (unc-13 homolog A): (group enriched, 4545743.7 Intensity)
- UNC80: (cell type enhanced, 2784888.1 Intensity)
- UNKL: (cell type enriched, 19746.3 Intensity)
- URB1: (cell type enhanced, 25748734.2 Intensity)
- USF2: (cell type enriched, 3633317.7 Intensity)
- USP1: (group enriched, 339764.0 Intensity)
- USP10 (ubiquitin specific peptidase 10): (cell type enhanced, 27303766.2 Intensity)
- USP11: (cell type enriched, 75747219.5 Intensity)
- USP20: (group enriched, 129039.9 Intensity)
- USP22: (cell type enhanced, 2748917.1 Intensity)
- USP35: (cell type enhanced, 1987187.0 Intensity)
- USP42: (cell type enriched, 152721.0 Intensity)
- USP46: (group enriched, 55410.6 Intensity)
- USP48: (group enriched, 11221258.6 Intensity)
- UST: (group enriched, 1316596.5 Intensity)
- UTP11: (cell type enhanced, 3998504.8 Intensity)
- UTP14A (UTP14A small subunit processome component): (cell type enhanced, 4976624.1 Intensity)
- UTP15: (cell type enhanced, 4102500.8 Intensity)
- UTP20: (cell type enhanced, 8077301.1 Intensity)
- VAMP2 (vesicle associated membrane protein 2): (group enriched, 80125378.9 Intensity)
- VAT1L: (group enriched, 13500285.3 Intensity)
- VCPKMT (valosin containing protein lysine methyltransferase): (cell type enhanced, 22307.7 Intensity)
- VGF: (group enriched, 16377585.6 Intensity)
- VMA12: (cell type enhanced, 692931.1 Intensity)
- VMA21: (cell type enhanced, 2252009.1 Intensity)
- VPS37D: (cell type enhanced, 47459.7 Intensity)
- VPS45: (cell type enhanced, 18847400.4 Intensity)
- VPS50: (cell type enhanced, 19286029.6 Intensity)
- VPS9D1: (group enriched, 10414744.9 Intensity)
- VSNL1: (group enriched, 147029217.6 Intensity)
- VSTM2A: (group enriched, 292653.0 Intensity)
- VSTM2L: (cell type enriched, 114037.0 Intensity)
- VXN: (group enriched, 97054.1 Intensity)
- WAC: (cell type enhanced, 957579.4 Intensity)
- WASF1: (group enriched, 25180512.4 Intensity)
- WBP2: (cell type enhanced, 19379522.5 Intensity)
- WBP4: (group enriched, 331436.8 Intensity)
- WDR17 (WD repeat domain 17): (group enriched, 13014752.2 Intensity)
- WDR18: (cell type enhanced, 27931273.9 Intensity)
- WDR20: (cell type enhanced, 622322.6 Intensity)
- WDR47: (group enriched, 5921626.0 Intensity)
- WDR7: (group enriched, 22582861.5 Intensity)
- WHRN: (group enriched, 24054.2 Intensity)
- WIPF2: (cell type enhanced, 42073756.2 Intensity)
- WNK3: (cell type enhanced, 887277.1 Intensity)
- WRNIP1: (cell type enhanced, 58396689.4 Intensity)
- WSB2: (group enriched, 130259.3 Intensity)
- XKR4: (group enriched, 815042.4 Intensity)
- XYLT1 (xylosyltransferase 1): (cell type enhanced, 60035.0 Intensity)
- YAF2: (group enriched, 149582.6 Intensity)
- YEATS2: (cell type enhanced, 1326275.5 Intensity)
- YIPF1 (Yip1 domain family member 1): (group enriched, 16949.3 Intensity)
- YJEFN3: (group enriched, 3504580.6 Intensity)
- YJU2: (cell type enriched, 1003379.1 Intensity)
- YJU2B: (cell type enhanced, 182792.2 Intensity)
- YLPM1: (cell type enhanced, 59755372.9 Intensity)
- YPEL5: (group enriched, 507258.9 Intensity)
- YTHDC1: (cell type enhanced, 14544654.5 Intensity)
- YWHAG: (group enriched, 349542302.4 Intensity)
- YWHAH: (cell type enhanced, 200249066.3 Intensity)
- ZBED5: (cell type enhanced, 231425.9 Intensity)
- ZBTB11 (zinc finger and BTB domain containing 11): (cell type enhanced, 367054.1 Intensity)
- ZBTB16 (zinc finger and BTB domain containing 16): (cell type enriched, 364554.4 Intensity)
- ZBTB18: (cell type enriched, 1740049.4 Intensity)
- ZBTB33: (group enriched, 290157.9 Intensity)
- ZBTB35 (zinc finger and BTB domain containing 35): (group enriched, 238664.8 Intensity)
- ZBTB44: (cell type enriched, 105267.3 Intensity)
- ZBTB47: (group enriched, 838031.4 Intensity)
- ZBTB48: (group enriched, 10855.8 Intensity)
- ZBTB7A: (cell type enhanced, 1034027.6 Intensity)
- ZC3H14: (cell type enhanced, 9744304.0 Intensity)
- ZC3H18: (cell type enhanced, 27524187.8 Intensity)
- ZC3H6: (cell type enhanced, 2152370.5 Intensity)
- ZC3H7B: (cell type enhanced, 3712232.3 Intensity)
- ZC3H8: (cell type enhanced, 556598.0 Intensity)
- ZC3HC1: (cell type enhanced, 3350012.9 Intensity)
- ZC4H2: (group enriched, 10485.8 Intensity)
- ZCCHC12 (zinc finger CCHC-type containing 12): (group enriched, 3208823.6 Intensity)
- ZCCHC17: (cell type enriched, 3379691.0 Intensity)
- ZCCHC9: (group enriched, 306877.3 Intensity)
- ZCRB1 (zinc finger CCHC-type and RNA binding motif containing 1): (cell type enhanced, 290294.2 Intensity)
- ZDBF2: (cell type enriched, 63630.8 Intensity)
- ZDHHC17: (group enriched, 9746644.5 Intensity)
- ZDHHC21: (cell type enriched, 1195273.4 Intensity)
- ZDHHC23: (cell type enriched, 145247.0 Intensity)
- ZEB2: (group enriched, 990207.5 Intensity)
- ZER1 (zyg-11 related cell cycle regulator): (cell type enhanced, 1618870.8 Intensity)
- ZFAND5: (cell type enriched, 145138.6 Intensity)
- ZFHX2: (group enriched, 178466.3 Intensity)
- ZFP1: (cell type enriched, 234724.0 Intensity)
- ZFP37: (group enriched, 7015.6 Intensity)
- ZFP64: (cell type enriched, 2598.8 Intensity)
- ZFP90: (group enriched, 410621.1 Intensity)
- ZFP92: (group enriched, 863090.2 Intensity)
- ZFR: (cell type enriched, 67666897.4 Intensity)
- ZFR2: (cell type enriched, 345743.2 Intensity)
- ZFTA: (cell type enriched, 163863.8 Intensity)
- ZFYVE28: (cell type enriched, 135191.4 Intensity)
- ZFYVE9: (cell type enhanced, 417150.5 Intensity)
- ZHX1: (cell type enhanced, 753766.9 Intensity)
- ZMAT1: (group enriched, 8922.1 Intensity)
- ZMAT3: (cell type enriched, 114857.8 Intensity)
- ZMAT4: (cell type enriched, 308454.3 Intensity)
- ZMAT5: (group enriched, 409491.5 Intensity)
- ZMYM2: (cell type enhanced, 6157231.4 Intensity)
- ZMYND8: (cell type enhanced, 4905400.1 Intensity)
- ZNF106 (zinc finger protein 106): (group enriched, 152369.8 Intensity)
- ZNF12: (cell type enriched, 12208.0 Intensity)
- ZNF25: (cell type enriched, 5443922.9 Intensity)
- ZNF280D: (group enriched, 211382.1 Intensity)
- ZNF281: (group enriched, 750401.1 Intensity)
- ZNF316: (cell type enhanced, 1262968.4 Intensity)
- ZNF318: (cell type enhanced, 2750562.0 Intensity)
- ZNF324: (cell type enriched, 453260.3 Intensity)
- ZNF326 (zinc finger protein 326): (group enriched, 103968306.3 Intensity)
- ZNF331: (cell type enriched, 12167.4 Intensity)
- ZNF335: (group enriched, 4289.5 Intensity)
- ZNF346: (cell type enhanced, 638425.5 Intensity)
- ZNF365: (group enriched, 2353228.6 Intensity)
- ZNF385A: (group enriched, 1776423.3 Intensity)
- ZNF385B: (group enriched, 51220.1 Intensity)
- ZNF385D (zinc finger protein 385D): (cell type enriched, 719229.6 Intensity)
- ZNF407: (cell type enhanced, 409370.0 Intensity)
- ZNF436: (cell type enriched, 13675.3 Intensity)
- ZNF460: (group enriched, 283944.7 Intensity)
- ZNF483: (cell type enriched, 12618584.0 Intensity)
- ZNF512: (cell type enhanced, 26508339.3 Intensity)
- ZNF512B: (cell type enhanced, 1303157.3 Intensity)
- ZNF526: (group enriched, 2852836.5 Intensity)
- ZNF532: (group enriched, 2363405.8 Intensity)
- ZNF536: (cell type enriched, 296225.5 Intensity)
- ZNF540: (cell type enriched, 8302.2 Intensity)
- ZNF593 (zinc finger protein 593): (cell type enhanced, 541756.2 Intensity)
- ZNF609: (cell type enhanced, 134009.7 Intensity)
- ZNF614: (group enriched, 241754.1 Intensity)
- ZNF638: (cell type enhanced, 104979730.8 Intensity)
- ZNF653: (group enriched, 12574.2 Intensity)
- ZNF655: (cell type enriched, 1096510.5 Intensity)
- ZNF667: (group enriched, 1596525.8 Intensity)
- ZNF687: (cell type enhanced, 1950426.6 Intensity)
- ZNF716: (cell type enriched, 157913.0 Intensity)
- ZNF777: (group enriched, 417274.6 Intensity)
- ZNF783: (cell type enriched, 14807.5 Intensity)
- ZNF91: (group enriched, 1637930.1 Intensity)
- ZNHIT1: (cell type enriched, 35094.6 Intensity)
- ZNRF1: (group enriched, 438355.0 Intensity)
- ZRSR2: (cell type enriched, 58602.0 Intensity)
- ZSCAN18: (cell type enhanced, 15694332.0 Intensity)
- ZSCAN30: (cell type enriched, 173024.3 Intensity)
- ZSWIM6 (zinc finger SWIM-type containing 6): (cell type enriched, 22251.6 Intensity)
- ZSWIM9: (group enriched, 660210.2 Intensity)
- ZXDC: (group enriched, 12953.4 Intensity)
- ZYG11B: (cell type enhanced, 1700766.1 Intensity)
- ZZZ3: (cell type enhanced, 212128.5 Intensity)

Gene class: Elevated expression in Neurons (cell type (protein))
